Gene set: Abnormal Vasoconstriction MP:0000250
Species: Mus musculus
Database: Enrichr library MGI Mammalian Phenotype Level 4 2024
Set type: genes associated with a phenotype
Resource: http://www.informatics.jax.org/

Genes (12):
Kcnk6, Trpc6, Adra2b, Avpr1a, Vim, Poldip2, Agtr2, Cav1, Slc4a7, Kcnmb1, Npy1r, Rora
